Organism: Danio rerio
Source: Gene Ontology annotations
Aspect: biological process
Evidence codes: IBA biological aspect of ancestor; IGI genetic interaction; IMP mutant phenotype

Genes annotated directly (2):
- ccdc134 (coiled-coil domain containing 134): involved in, IBA
- crppa (CDP-L-ribitol pyrophosphorylase A): acts upstream of or within, IGI with ZFIN:ZDB-MRPHLNO-110418-1, ZFIN:ZDB-MRPHLNO-120629-1 PMID:22522421; IGI with ZFIN:ZDB-MRPHLNO-110418-2, ZFIN:ZDB-MRPHLNO-120629-1 PMID:22522421; IMP PMID:22522421

Further genes annotated to more specific terms (3):
- necab2 (N-terminal EF-hand calcium binding protein 2)
- necab3 (N-terminal EF-hand calcium binding protein 3)
- pxylp1 (2-phosphoxylose phosphatase 1)

GO term: regulation of glycoprotein biosynthetic process
Any process that modulates the rate, frequency, or extent of the chemical reactions and pathways resulting in the formation of a glycoprotein, a protein that contains covalently bound glycose (i.e. monosaccharide) residues; the glycose occurs most commonly as oligosaccharide or fairly small polysaccharide but occasionally as monosaccharide.
Identifier: GO:0010559
Parent terms: is a regulation of macromolecule biosynthetic process; is a regulation of glycoprotein metabolic process
Regulates: regulates glycoprotein biosynthetic process
Child terms with annotated genes: positive regulation of glycoprotein biosynthetic process (1); regulation of amyloid precursor protein biosynthetic process (2); regulation of protein O-linked glycosylation (1)
